# PLEKHM1

Organism: Homo sapiens
Source: miEAA, miRTarBase mature

microRNAs (102):
- hsa-miR-302c-3p
- hsa-miR-3180-5p
- hsa-miR-3928-3p
- hsa-miR-4747-5p
- hsa-miR-93-5p
- hsa-miR-372-3p
- hsa-miR-583
- hsa-miR-7704
- hsa-miR-608
- hsa-miR-145-5p
- hsa-miR-4437
- hsa-miR-106b-3p
- hsa-miR-4725-3p
- hsa-miR-520a-3p
- hsa-miR-3916
- hsa-miR-6756-5p
- hsa-miR-106a-5p
- hsa-miR-4786-5p
- hsa-miR-1537-3p
- hsa-miR-3914
- hsa-miR-5195-3p
- hsa-miR-4463
- hsa-miR-302a-3p
- hsa-miR-526b-3p
- hsa-miR-520d-3p
- hsa-miR-4526
- hsa-miR-183-5p
- hsa-miR-520c-3p
- hsa-miR-29b-1-5p
- hsa-miR-4311
- hsa-miR-6859-5p
- hsa-miR-491-5p
- hsa-miR-5010-5p
- hsa-miR-6825-5p
- hsa-miR-4525
- hsa-miR-4721
- hsa-miR-4651
- hsa-miR-7155-5p
- hsa-miR-302b-3p
- hsa-miR-92a-2-5p
- hsa-miR-1275
- hsa-miR-512-3p
- hsa-miR-302d-3p
- hsa-miR-20a-5p
- hsa-miR-5698
- hsa-miR-6819-5p
- hsa-miR-1276
- hsa-miR-519d-3p
- hsa-miR-138-5p
- hsa-miR-3175
- hsa-miR-4723-5p
- hsa-miR-520b-3p
- hsa-miR-6747-5p
- hsa-miR-520e-3p
- hsa-miR-5196-5p
- hsa-miR-5088-5p
- hsa-miR-625-5p
- hsa-miR-6766-5p
- hsa-miR-6134
- hsa-miR-520h
- hsa-miR-106b-5p
- hsa-miR-3150a-3p
- hsa-miR-1197
- hsa-miR-3660
- hsa-miR-3909
- hsa-miR-133a-5p
- hsa-miR-4665-5p
- hsa-miR-4768-3p
- hsa-miR-4472
- hsa-miR-20b-5p
- hsa-miR-665
- hsa-miR-628-5p
- hsa-miR-521
- hsa-miR-6763-5p
- hsa-miR-6847-5p
- hsa-miR-5004-5p
- hsa-miR-3973
- hsa-miR-4271
- hsa-miR-1343-5p
- hsa-miR-302e
- hsa-miR-6812-5p
- hsa-miR-373-3p
- hsa-miR-17-5p
- hsa-miR-342-5p
- hsa-miR-939-5p
- hsa-miR-151b
- hsa-miR-4645-3p
- hsa-miR-151a-5p
- hsa-miR-6780b-5p
- hsa-miR-4447
- hsa-miR-545-3p
- hsa-miR-4655-5p
- hsa-miR-634
- hsa-miR-6737-5p
- hsa-miR-29b-2-5p
- hsa-miR-6131
- hsa-miR-6870-5p
- hsa-miR-4779
- hsa-miR-7111-5p
- hsa-miR-3125
- hsa-miR-4664-5p
- hsa-miR-520g-3p
